Transcription factor: PAX6 (paired box 6)
Species: Homo sapiens
Database: ChEA3 tissue library, upper GI
Content: genes co-expressed with the factor in samples of this tissue

Co-expressed genes (300):
NUTF2P6, GTSF1, CTB-47B8.1, PHB1P4, CH17-53B9.2, EEF1E1-BLOC1S5, HUS1B, RP11-249L21.4, MTND5P27, RP11-427P5.2, RPSAP11, CTC-360G5.8, FAM110D, CBLN4, PTH, CCL3P1, BTF3P10, RP1-272E8.1, TBC1D3D, RP11-462B18.1, RP1-179N16.3, SLC26A10P, CPB2, RPL7P44, DSTNP1,
RPL13AP17, FKRP, RP11-106M7.4, ZNF555, STX1A, SULT6B1, ADAMTS8, STK10, RPL36P2, BMS1P15, MBLAC1, RPL9P2, AC007790.4, GAPDHP40, RP11-196G11.1, PPIC, CLEC2L, TRMT61A, PATE2, TAS2R63P, OSTCP1, CENPM, EPOR, GOLGA8T, PAH,
EEF1A1P15, PDZD4, CYP7B1, ULK4P1, USP13, CAMK2N2, TIMM17A, MRPL45, MTCO1P42, SRP72, C14orf119, EXOC5P1, RTF2, PRPH2, EMC3, ZNF575, WSCD2, PGBDF, IGF1, SEPTIN4, NBPF20, ADSS1, LRFN5, TSPAN16, CHCHD1,
CEACAM8, AK3, TBCA, FGFBP2, SARNP, RP11-345K20.2, AURKAIP1, PAK1, HMGN5, RPL15P2, RPS20P4, RP11-360O19.5, PITPNC1, EBAG9, C1DP1, CENPW, TGIF2-RAB5IF, SEPTIN1, PCSK7, RNF10, RPL13AP3, ANKRD30A, ZDHHC4, GAPDHP66, SLC18A3,
ADGRB1, QRFPR, MTCYBP4, SCRT2, NDUFA5, ISCU, RIC8A, RPL12P6, WLS, CNOT7P2, TMEM50A, NPM1P18, SUCLA2P1, RBMX2, FXN, TXNL4B, TMSB4XP2, HIRIP3, RP11-562I5.1, CTU2, RP11-6L6.2, DMRT1, MGAT4D, TRBC2, FOXB1,
RPSAP66, RBM11, DTD2, ERCC2, ARVCF, CCDC73, RPL21P11, MMP28, PPP3CA, UQCRFS1P2, DDX43P2, RP11-131J4.12, RPL21P110, ANKS4B, RP11-512G4.1, PSG11, RP11-356O24.1, PCMTD1P7, ROM1, RPL5P29, RPL5P12, RPL21P116, DLX6, PTCHD3P2, RP11-571F15.2,
MARCHF2, RP11-1099M24.8, NELL1, GAS2L2, GRAMD1B, MAGEE1, LINS1, GTF2F2, TRIM46, RAB39B, CLEC4A, MAP3K19, TCN2, LRRC24, ZNF675, TBCB, RP11-296E7.1, HSPB6, OR52A1, NTS, SLCO4C1, ACTA2, GTF2IP1, MATN2, RP11-730B22.1,
MPP2, SLC24A5, CTC-451P13.1, RP1-152L7.8, ADGRB2, HINT2, ATG13, PSMB6, TTI2, TLCD3B, RAD51AP1P1, DRAM2, NWD2, RPP38, RP4-673D20.6, AC022182.2, AC092881.1, RP11-264F23.1, RAB9A, ZBED10P, AC017081.2, RP11-401L13.4, RP4-796I17.5, FEZF1, TAFA1,
CCDC149, RP11-498M14.1, SH3BGR, CACNG3, KDELR3, TUBG2, COMMD10, ZBTB49, ENOX2, SOX11, DNAJC12, KRT18P61, FKBP3, CDC37L1, KRTAP4-16, SP9, AP000436.4, RRP7BP, MAT2B, GUCA1A, TMEM60, PDE2A, CHURC1, ANKMY2, VTI1A,
RP1L1, BORCS7, ETNPPL, FSD1, SIRT6, ZMAT3, KCNK3, C2CD4C, C8orf34, SLC25A26, ANP32BP3, C5orf24, ATP2B2, CTXN1, TFPT, DOC2A, RPL12P30, OTUD3, SLC22A16, DPAGT1, LRWD1, NDUFAF7, KAZALD1, PITHD1, FBXO8,
HNRNPCP8, MRPL50, SMU1, OR1AB1P, FAM120AOS, RO60, SMIM15, TMEM160, SH3BGRL, ATP7B, MOXD1, PPIEL, C8orf76, RP11-481A20.10, H2BW2, RPL12P42, SLC4A1APP1, USH2A, RP11-368M16.3, ANKRA2, OR7E94P, GNG7, DCLK1, CISD2, CTD-2207O23.12,
TMEM263, WDR13, TCEAL3, PDLIM3, FNDC4, EEPD1, AQP7, FBXO43, COPZ1, ZNF280B, EEF1A1P31, ETV6, CDK8, SNPH, CUTC, HAUS6, CACNG2, PLBD2, COX6B1P4, TMEM191A, ELP2, POLB, TMEM130, AC026248.1, ARFRP1
